Gene set: Interleukin-4 And Interleukin-13 Signaling R-HSA-6785807
Species: Homo sapiens
Database: Enrichr library Reactome 2022
Set type: genes taking part in a curated pathway
Resource: https://reactome.org/download-data

Genes (107):
AKT1, ALOX15, ALOX5, ANXA1, BATF, BCL2, BCL2L1, BCL6, BIRC5, CCL11, CCL2, CCL22, CCM2, CCND1, CD36, CDKN1A, CEBPD, COL1A2, CXCL8, F13A1, FASLG, FCER2, FGF13, FN1, FOS,
FOXO1, FOXO3, FSCN1, GATA3, HIF1A, HMOX1, HSP90AA1, HSP90B1, HSPA8, ICAM1, IL10, IL12A, IL12B, IL13, IL13RA1, IL13RA2, IL17F, IL18, IL1A, IL1B, IL23A, IL23R, IL2RG, IL4, IL4R,
IL6, IL6R, IRF4, ITGAM, ITGAX, ITGB1, ITGB2, JAK1, JAK2, JAK3, LAMA5, LBP, LCN2, LIF, LONP1, MAOA, MCL1, MMP1, MMP2, MMP3, MMP9, MUC1, MYC, NANOG, NANOS2,
NDN, OPRD1, OPRM1, PIK3R1, POMC, POU2F1, PTGS2, RHOU, RNASEH2A, RORA, RORC, S1PR1, SAA2, SOCS1, SOCS3, SOCS5, SOS1, SOX2, STAT1, STAT3, STAT6, TGFB1, TIMP1, TNF, TNFRSF1B,
TP53, TWIST1, TYK2, VCAM1, VEGFA, VIM, ZEB1
